GO term: regulation of DNA-templated transcription elongation
Species: Arabidopsis thaliana
Database: Gene Ontology annotations
Description: Any process that modulates the frequency, rate or extent of transcription elongation, the extension of an RNA molecule after transcription initiation and promoter clearance by the addition of ribonucleotides catalyzed by a DNA-dependent RNA polymerase.
Identifier: GO:0032784
Synonyms: regulation of DNA-dependent transcription, elongation; regulation of DNA-templated transcription, elongation; regulation of transcription elongation, DNA-dependent
Parent terms: is a regulation of DNA-templated transcription
Regulates: regulates DNA-templated transcription elongation
Child terms with annotated genes: negative regulation of DNA-templated transcription, elongation (13); positive regulation of DNA-templated transcription, elongation (25); regulation of transcription elongation by RNA polymerase II (40)
Aspect: biological process
Evidence codes: IDA direct assay; IEA electronic annotation; TAS traceable author statement

Genes annotated directly (2):
- IWS1 (Transcription elongation factor (TFIIS) family protein): acts upstream of or within, TAS PMID:20139304 | involved in, IEA
- AT2G22370 (mediator of RNA polymerase II transcription subunit): involved in, IDA PMID:24451981

Genes annotated directly: involved in, IEA (4):
GTA2 KTF1 IWS2 AT2G34210

Further genes annotated to more specific terms (46):
AT1G03740, AT1G09600, AT1G25550, AT1G33770, AT1G43770, AT1G49560, AT1G53050, AT1G54610, AT1G57700, AT1G68670, AT1G71530, AT1G74330, AT2G03500, AT3G01085, AT3G02890, AT3G05050, AT3G19070, AT3G25790, AT4G10010, AT4G11560, AT4G17850, AT4G22940, AT4G37180, AT5G08005, AT5G16680,
AT5G44290, AT5G45190, AT5G61090, AT5G61100, AT5G61110, AT5G61120, cdc2cAt, CDKC2, CDKC;1, CPL2, CYCT1;1, CYCT1;2, CYCT1;3, CYCT1;4, EMB1789, HRS1, IBS1, ORG1, PHP, RAP74, TFIIS
